Organism: Gallus gallus
Source: Gene Ontology annotations
Aspect: molecular function
Evidence codes: IBA biological aspect of ancestor; IEA electronic annotation; IPI physical interaction; ISS sequence or structural similarity

Genes annotated directly (5):
- MYO16 (myosin XVI): enables, IBA
- A0A8V1AJI2: enables, IBA
- MTMR9LP (myotubularin related protein 9 like pseudogene): enables, IBA
- SHOC2 (SHOC2, leucine rich repeat scaffold protein): enables, IEA; ISS
- SRC (SRC proto-oncogene, non-receptor tyrosine kinase): enables, IPI with UniProtKB:P17706-2 PMID:15696169

Genes annotated directly: enables, IBA; IEA (4):
- CDH5 (cadherin 5)
- CTNNB1 (catenin beta 1)
- JUP (junction plakoglobin)
- MTMR4 (myotubularin related protein 4)

Genes annotated directly: enables, IEA (43):
- JAK1 (Janus kinase 1)
- PIK3R1 (phosphoinositide-3-kinase regulatory subunit 1)
- A0A8V0Y9D4
- GRB2 (growth factor receptor bound protein 2)
- MAPK14 (mitogen-activated protein kinase 14)
- ROS1 (ROS proto-oncogene 1, receptor tyrosine kinase)
- HSP90B1 (heat shock protein 90 beta family member 1)
- PTPRT
- ANAPC7 (anaphase promoting complex subunit 7)
- LGALS3 (galectin 3)
- CDKN1B (cyclin dependent kinase inhibitor 1B)
- FLT4 (fms related tyrosine kinase 4)
- ANAPC4 (anaphase promoting complex subunit 4)
- MTMR3 (myotubularin related protein 3)
- MARK3 (microtubule affinity regulating kinase 3)
- JAK3 (Janus kinase 3)
- BCL2 (BCL2 apoptosis regulator)
- CDC27 (cell division cycle 27)
- CDH2 (cadherin 2)
- CSF1R (colony stimulating factor 1 receptor)
- PPP6R3
- PIK3R2 (phosphoinositide-3-kinase regulatory subunit 2)
- ITGA1 (integrin subunit alpha 1)
- STX17 (syntaxin 17)
- STAT6 (signal transducer and activator of transcription 6)
- PPME1
- EIF2AK3 (eukaryotic translation initiation factor 2 alpha kinase 3)
- MAP3K5 (mitogen-activated protein kinase kinase kinase 5)
- PPP1R3C
- GINS4 (GINS complex subunit 4 (Sld5 homolog))
- STAT3 (signal transducer and activator of transcription 3)
- YWHAZ (tyrosine 3-monooxygenase/tryptophan 5-monooxygenase activation protein zeta)
- NEK2 (NIMA related kinase 2)
- SKAP1 (src kinase associated phosphoprotein 1)
- ANK1 (ankyrin 1)
- EGFR (epidermal growth factor receptor)
- AMBRA1 (autophagy and beclin 1 regulator 1)
- ANAPC5 (anaphase promoting complex subunit 5)
- TRAF2 (TNF receptor associated factor 2)
- LCK (LCK proto-oncogene, Src family tyrosine kinase)
- PPP6R2
- RACK1 (receptor for activated C kinase 1)
- RPA2 (replication protein A2)

Further genes annotated to more specific terms (22):
ARPP19, NFATC1, DAB2IP, ATP2B4, SH3RF2, GNA12, PPP1R3D, ANKLE2, MASTL, LOC107051250, LOC121111712, PPP1R3A, KCNQ1, PTPA, STRN, MFHAS1, SMG5, TCTEX1D4, PHACTR4, ENSA, FER, FOXO1

GO term: protein phosphatase binding
Binding to a protein phosphatase.
Identifier: GO:0019903
Parent terms: is a phosphatase binding
Child terms with annotated genes: protein phosphatase 1 binding (11); protein phosphatase 2B binding (2); protein phosphatase 2A binding (14)
